Compound: ML011 Analog
Species: Homo sapiens
Database: Probes & Drugs

Targets (5):
- RAB9A (RAB9A, member RAS oncogene family): biochemical pActivity 6.3
- NPC1 (NPC intracellular cholesterol transporter 1): biochemical pActivity 6.35
- PHKA2 (phosphorylase kinase regulatory subunit alpha 2): biochemical pActivity 4.7
- PKM (pyruvate kinase M1/2): biochemical pActivity 4.75
- RORC (RAR related orphan receptor C): biochemical pActivity 4.88
